# cellular respiration

Organism: Sus scrofa
Source: Gene Ontology annotations
Aspect: biological process
Evidence codes: IBA biological aspect of ancestor; IEA electronic annotation

The enzymatic release of energy from inorganic and organic compounds (especially carbohydrates and fats) which either requires oxygen (aerobic respiration) or does not (anaerobic respiration).

Genes annotated directly (1):
- CHCHD5 (coiled-coil-helix-coiled-coil-helix domain containing 5): involved in, IBA

Genes annotated directly: involved in, IEA (6):
- COQ10B (coenzyme Q10B)
- SDHB (succinate dehydrogenase complex iron sulfur subunit B)
- SLC25A13 (solute carrier family 25 member 13)
- LYRM7 (LYR motif containing 7)
- SDHAF4 (succinate dehydrogenase complex assembly factor 4)
- COQ10A (coenzyme Q10A)

Further genes annotated to more specific terms (165):
UQCR10, ETFDH, CS, ND5, ATP8, C15H2orf69, ND4L, GAPDHS, NDUFS7, MDH1B, SUCLA2, A0A287BMJ3, NDUFV3, COX2, A0A8W4F9M6, GAPDH, PFKM, HK3, NDUFS4, L2HGDH, MTFR1L, UQCRH, ALDOB, NDUFB6, A0A8W4F6I5,
LOC100621347, NDUFA7, VPS54, CYTB, COX8A, ND3, ATP5F1C, ND1, PDHA1, PGK1, COX6A1, COX5B, PKLR, A0A5G2RCF3, A0A5G2QZ38, UQCRQ, MDH1, STOML2, MTFR2, COX7C, A0A286ZVX2, ATP5F1D, PINK1, ENO1, PGK2,
SUCLG2, HK1, NDUFA10, ND4, A0A8W4FJH2, MFN2, SDHC, NDUFA11, SDHAF2, NDUFB8, IDH3A, A0A287AX33, ATP5PO, BLOC1S1, ETFB, I3LCB9, A0A287BND8, NDUFS1, CYCS, A0A8W4FNI8, PKM, UQCRB, F1RHI4, COX6A2, PFKP,
COX7B, COX1, UQCR11, NDUFV2, AIFM2, TPI1, KGD4, A0A8W4FK40, IDH2, ATP5ME, A0A8W4F7B9, COX7A2L, A0A287BQK5, A0A4X1UTD2, ATP5PB, IDH3G, OGDHL, MTFR1, DLD, IDH3B, COX6C, PGAM2, NDUFV1, HK2, NDUFC2,
ALDOC, ATP5F1B, FH, MIMS2, OXA1L, A0A8W4FDZ8, NDUFS3, A0A287BN31, UCP2, NDUFA8, UQCRFS1, CYC1, COX7B2, A0A286ZQJ2, A0A8W4FN03, A0A8W4F7P5, UQCC3, ENO3, NDUFS6, A0A8W4FNT0, DLAT, ENO4, SIRT3, ND2, PGAM1,
COX8C, NDUFB2, A0A4X1TZ73, PDHX, A0A4X1VN62, LOC100522842, ACO2, IDH1, GPI, SUCLG1, PFKL, COX8B, ENO2, LOC100519295, HKDC1, ADPGK, OGDH, COX3, K7GS22, ND6, COX5A, COX4I1, MDH2, DLST, NDUFA5,
COX4I2, A0A8W4F6P1, A0A8W4FGL8, I3L7G3, PFKFB2, ALDOA, SDHD, PPARGC1A, A0A287A2B0, BPGM, NDUFB9, SDHA, COX7A1, A0A8W4FKW4, PDHB

Identifier: GO:0045333
Synonyms: oxidative metabolic process; oxidative metabolism
Parent terms: is a energy derivation by oxidation of organic compounds
Child terms with annotated genes: aerobic respiration (156); respiratory electron transport chain (88)
